Organism: Homo sapiens
Source: miEAA, miRTarBase mature

microRNAs (1):
- hsa-miR-26b-5p

microRNA set: PNKP
